Gene list: Aortic Valve Stenosis
Species: Homo sapiens
Database: Enrichr library DisGeNET
Set type: genes associated with a disease
Resource: https://www.disgenet.org

Genes (129):
- ACE (angiotensin I converting enzyme)
- ACE2 (angiotensin converting enzyme 2)
- ACP5 (acid phosphatase 5, tartrate resistant)
- ACTB (actin beta)
- ADAMTS10 (ADAM metallopeptidase with thrombospondin type 1 motif 10)
- ADAMTSL2 (ADAMTS like 2)
- AGT (angiotensinogen)
- AGTR2 (angiotensin II receptor type 2)
- AKT1 (AKT serine/threonine kinase 1)
- ALOX5 (arachidonate 5-lipoxygenase)
- APLNR (apelin receptor)
- APOB (apolipoprotein B)
- APOE (apolipoprotein E)
- ARHGAP31 (Rho GTPase activating protein 31)
- ATP6AP2 (ATPase H+ transporting accessory protein 2)
- B3GALT6 (beta-1,3-galactosyltransferase 6)
- B4GALT7 (beta-1,4-galactosyltransferase 7)
- BCOR (BCL6 corepressor)
- BGN (biglycan)
- BMP7 (bone morphogenetic protein 7)
- BSG (basigin (Ok blood group))
- CBL (Cbl proto-oncogene)
- CCDC22 (CCC complex scaffolding subunit CCDC22)
- CCL21 (C-C motif chemokine ligand 21)
- CHST3 (carbohydrate sulfotransferase 3)
- CMA1 (chymase 1)
- CNBP (CCHC-type zinc finger nucleic acid binding protein)
- CNP (2',3'-cyclic nucleotide 3' phosphodiesterase)
- CRP (C-reactive protein)
- CYP11B2 (cytochrome P450 family 11 subfamily B member 2)
- CYP24A1 (cytochrome P450 family 24 subfamily A member 1)
- DDR1 (discoidin domain receptor tyrosine kinase 1)
- DKK1 (dickkopf Wnt signaling pathway inhibitor 1)
- DOCK6 (dedicator of cytokinesis 6)
- EBP (EBP cholestenol delta-isomerase)
- ECE1 (endothelin converting enzyme 1)
- EDN1 (endothelin 1)
- EDNRA (endothelin receptor type A)
- ENO3 (enolase 3)
- ESCO2 (establishment of sister chromatid cohesion N-acetyltransferase 2)
- ESR1 (estrogen receptor 1)
- FBN1 (fibrillin 1)
- FLNC (filamin C)
- FN1 (fibronectin 1)
- FOS (Fos proto-oncogene, AP-1 transcription factor subunit)
- FOSB (FosB proto-oncogene, AP-1 transcription factor subunit)
- FTO (FTO alpha-ketoglutarate dependent dioxygenase)
- GAPDH (glyceraldehyde-3-phosphate dehydrogenase)
- GATA4 (GATA binding protein 4)
- GATA5 (GATA binding protein 5)
- GLB1 (galactosidase beta 1)
- GNPTG (N-acetylglucosamine-1-phosphate transferase subunit gamma)
- HSPD1 (heat shock protein family D (Hsp60) member 1)
- IDUA (alpha-L-iduronidase)
- IFIH1 (interferon induced with helicase C domain 1)
- IGF1 (insulin like growth factor 1)
- IGF2 (insulin like growth factor 2)
- IL10 (interleukin 10)
- IL6R (interleukin 6 receptor)
- JARID2 (jumonji and AT-rich interaction domain containing 2)
- JUN (Jun proto-oncogene, AP-1 transcription factor subunit)
- JUNB (JunB proto-oncogene, AP-1 transcription factor subunit)
- JUND (JunD proto-oncogene, AP-1 transcription factor subunit)
- KLF15 (KLF transcription factor 15)
- KLF3 (KLF transcription factor 3)
- LGALS3 (galectin 3)
- LMNA (lamin A/C)
- LPA (lipoprotein(a))
- LTBP2 (latent transforming growth factor beta binding protein 2)
- MAS1 (MAS1 proto-oncogene, G protein-coupled receptor)
- MIR126 (microRNA 126)
- MIR210 (microRNA 210)
- MIR22 (microRNA 22)
- MIR29A (microRNA 29a)
- MIR29C (microRNA 29c)
- MIR423 (microRNA 423)
- MLC1 (modulator of VRAC current 1)
- MME (membrane metalloendopeptidase)
- MMP14 (matrix metallopeptidase 14)
- MMP2 (matrix metallopeptidase 2)
- MMP9 (matrix metallopeptidase 9)
- MMRN1 (multimerin 1)
- MUC16 (mucin 16, cell surface associated)
- MYH7 (myosin heavy chain 7)
- MYL7 (myosin light chain 7)
- NKX2-5 (NK2 homeobox 5)
- NOTCH1 (notch receptor 1)
- NPHP3 (nephrocystin 3)
- NPPB (natriuretic peptide B)
- NPPC (natriuretic peptide C)
- NR2F2 (nuclear receptor subfamily 2 group F member 2)
- OGA (O-GlcNAcase)
- OGN (osteoglycin)
- OGT (O-linked N-acetylglucosamine (GlcNAc) transferase)
- PALMD (palmdelphin)
- PDE5A (phosphodiesterase 5A)
- PLTP (phospholipid transfer protein)
- PON1 (paraoxonase 1)
- PPARG (peroxisome proliferator activated receptor gamma)
- PPP3CB (protein phosphatase 3 catalytic subunit beta)
- REN (renin)
- RETN (resistin)
- RNLS (renalase, FAD dependent amine oxidase)
- RUNX2 (RUNX family transcription factor 2)
- S100A9 (S100 calcium binding protein A9)
- SDC4 (syndecan 4)
- SIRT1 (sirtuin 1)
- SLC2A10 (solute carrier family 2 member 10)
- SLC8A1 (solute carrier family 8 member A1)
- SMAD4 (SMAD family member 4)
- SMAD6 (SMAD family member 6)
- SNIP1 (Smad nuclear interacting protein 1)
- SPARC (secreted protein acidic and cysteine rich)
- SPP1 (secreted phosphoprotein 1)
- SREBF1 (sterol regulatory element binding transcription factor 1)
- TAB2 (TGF-beta activated kinase 1 (MAP3K7) binding protein 2)
- TEX41 (testis expressed 41)
- THBS2 (thrombospondin 2)
- TLR2 (toll like receptor 2)
- TNC (tenascin C)
- TNF (tumor necrosis factor)
- TNFRSF11B (TNF receptor superfamily member 11b)
- TNFSF11 (TNF superfamily member 11)
- TNNI3 (troponin I3, cardiac type)
- TNNT2 (troponin T2, cardiac type)
- VDR (vitamin D receptor)
- VWF (von Willebrand factor)
- WASHC5 (WASH complex subunit 5)
- WIF1 (Wnt inhibitory factor 1)
